# lin-28 (Protein lin-28)

Organism: Caenorhabditis elegans
Source: TransmiR v3, literature

Activated microRNAs (2):
- cel-mir-48: PMID 24763381
- cel-let-7: PMID 24763381, 20178735, 19713957
